Organism: Homo sapiens
Source: miEAA, GO Annotations indirect mature

microRNAs (3):
hsa-miR-193b-3p, hsa-miR-7-5p, hsa-miR-223-3p

microRNA set: regulation of DNA strand resection involved in replication fork processing (GO:0110026)
